Gene set: positive regulation of homotypic cell-cell adhesion
Species: Homo sapiens
Database: Harmonizome dataset GO Biological Process Annotations
Description: Any process that activates or increases the frequency, rate, or extent of homotypic cell-cell adhesion. (Gene Ontology, GO_0034112)
Link: http://amigo.geneontology.org/amigo/term/GO:0034112
Set type: biological process
Association: gene-biological process associations from curated gene annotations
Measurement: association by literature curation

Genes (180):
CCL5 CAV1 PDCD1LG2 JAK3 LGALS8 CD28 CD274 GATA3 PTPRC LGALS1 HES1 HLA-DRA TESPA1 SPTA1 HLA-DMB CD3D HSPD1 IL23A IL4 IL7R ADAM8 AIF1 IHH HHLA2 MLST8
CD86 LYN MAP3K14 CCL2 HLX RICTOR NCK2 EGR3 DMTN EBI3 GLI3 TNFSF4 ADK CD59 CD44 PRKCQ CD3E TMIGD2 CD46 VCAM1 IL2RA CD83 ICOS PDPK1 IKZF1
ZAP70 ZBTB1 IGF2 PIK3R1 CORO1A GLI2 XCL1 TNFSF14 PYCARD ZBTB16 BLM FOXP3 TNFSF13B IL36B FADD IL1B AKT1 GRB2 STAT5B TNFRSF13C IL12RB1 IL15 LCK CD276 DHPS
BAD CARMIL2 MAP3K8 IL21 ADA IL18 PIK3CA CD80 TRAF2 CDC42 PTPN6 PNP CD47 RIPK2 DPP4 TRAF6 NKAP HLA-DQB2 HLA-DQA2 MALT1 XBP1 NCKAP1L IL2 LILRB1 ITPKB
HAS2 BTLA HLA-DPB1 SHH SOCS5 VAV1 MYB MAPKAP1 IL12A IL4R HLA-DPA1 HLA-E ZP4 CARD11 HLA-DQB1 NCK1 RARA PAK2 BCL10 HLA-DRB1 RAC1 NOD2 IL23R CD74 IGFBP2
FYN ANK3 HLA-G YES1 CD5 PDCD1 PTPN11 SYK VNN1 CSK EFNB1 CCR2 CD1D CD24 HLA-DRB4 GRAP2 AP3D1 GPAM IL6ST HSPH1 TNFSF11 MAP3K7 VTCN1 SRC CCL21
PRKCZ IL7 CD247 TGFBR2 HLA-DRB3 SASH3 IFNG PAK1 AP3B1 STAT5A CTLA4 SIRPG CD55 DNAJA3 CD3G SART1 IGF1 CCL19 IL6 IL36R IL12B MTOR ITGAL TNFSF9 PAK3
HLA-DRB5 CD4 THY1 ZP3 TNFRSF14
